microRNA: mmu-miR-93-3p
Species: Mus musculus
Database: DIANA-TarBase v9

Targets supported by HITS-CLIP (352):
1700123O20Rik, Aass, Abca1, Abcc2, Abcc5, Abcc6, Abr, AC115631.1, Acad11, Acap3, Acbd5, Acox1, Acp2, Acp5, Acsl1, Actr3, Adam17, Aff4, Akap13, Aldh2, Aldh8a1, Ankfy1, Ankhd1, Aox3, Ap1b1,
Ap2b1, Ap2s1, Aplp2, Apob, Appbp2, Aqp9, Arhgap26, Arid1a, Arl8b, Armc8, Arrdc1, Atp6v0b, Atp6v1c1, Atrn, Atxn2, B230219D22Rik, B3galt1, Bach2, Bfar, Birc6, Brd2, Brd4, Cand1, Caprin1, Casd1,
Ccdc47, Cct2, Cd180, Cdc27, Cdk11b, Cdk13, Cdk17, Cdv3, Chchd4, Chd7, Chuk, Cltc, Cox7b, Cpeb4, Cpsf6, Crebbp, Crk, Crtc2, Cs, Ctnnb1, Cxxc5, Cyb5b, Cyfip1, Cyp20a1, Dab2,
Dazap2, Dcaf1, Dclre1b, Ddx17, Ddx5, Dennd1a, Dennd4b, Dhx9, Dipk2a, Dlg1, Dmtf1, Dmxl1, Dpp9, Dpyd, Dync1h1, Echdc1, Eif3e, Eif4g1, Eif5, Elf2, Elovl6, Elp3, Emsy, Eps15, Ern1,
Erp44, Ets2, Eva1a, F12, Fbxo28, Fcgrt, Fdft1, Fem1b, Fermt2, Fgb, Fhip2a, Fignl1, Flii, Fmr1, Fn1, Focad, Foxa3, Foxp1, Fubp1, Gars1, Gatad2a, Gatad2b, Glod4, Gm49368, Gng12,
Gnptab, Gorasp2, Gpt2, Hcls1, Hdac4, Hipk1, Hmgcs1, Hnrnpd, Hnrnpl, Hs6st1, Hspa5, Hspd1, Huwe1, Iars2, Ing4, Inpp5f, Ipmk, Ipo5, Itgb1, Itgb2, Itih1, Itih4, Itsn2, Ivns1abp, Jade2,
Jmy, Junb, Kat6a, Kdr, Khk, Klf10, Klf3, Klf9, Kmt2d, Kpnb1, Lad1, Larp1, Lcp1, Leng8, Lifr, Lman1, Lsm2, Macf1, Man2b1, Map2k6, Mat1a, Mbd1, Mbnl1, Mcm5, Mdc1,
Mdh2, Mef2c, Micall2, Mitf, Mknk2, Mllt10, Mms19, Mpdu1, Mpp1, Mrpl32, Mrs2, Mrtfb, Msl1, Mtarc2, Mtr, Mttp, Myo18a, Myo5b, Nav2, Nckap1l, Ncor1, Ndrg2, Nek9, Nfat5, Nfe2l2,
Nlrc5, Nop9, Nrbp1, Nsd2, Nucks1, Oplah, Osbpl8, Osbpl9, Otulinl, Pah, Pak1, Pcdh7, Pdcd11, Pdcd4, Pdlim1, Pds5a, Peak1, Phf12, Picalm, Pid1, Pik3r5, Pip4p1, Plcg2, Plekhm1, Plk2,
Polr2a, Ppfibp2, Ppp1ca, Prpf38b, Prpf8, Prr12, Prrc2c, Pskh1, Psmd12, Psmd2, Psme4, Pum2, Pura, Qki, R3hdm1, Rad23b, Ralgapa2, Ranbp10, Rap1b, Rars1, Rassf5, Rbm14, Rbm33, Rc3h1, Rdx,
Reep3, Rfx7, Rhbdf2, Rint1, Rlf, Rnf13, Rnh1, Rprd1b, Rreb1, Samtor, Sar1b, Sash1, Sbno1, Scyl1, Sdha, Sec22b, Sec24c, Senp5, Sfpq, Sgk3, Sgtb, Sipa1l2, Slc25a1, Slc3a1, Slc43a2,
Slc4a7, Slc5a3, Slc6a13, Slf2, Slmap, Smad1, Smap2, Smarcad1, Snx30, Son, Sp3, Specc1, Spen, Spopl, Sppl2a, Sptan1, Sptlc2, Srf, Srsf2, Srsf6, Stab1, Stag1, Stxbp5, Suco, Szrd1,
Szt2, Tanc2, Tank, Tat, Tbl1xr1, Tdo2, Tfap4, Timm17b, Tlk1, Tmed8, Tmem248, Tmem65, Tmub2, Tnrc18, Tnrc6b, Tpd52, Tpp1, Tprn, Trip12, Trmu, Trpm7, Tut4, Txnip, Ubap1, Ube2e2,
Ube2w, Ubr4, Ugdh, Usp9x, Uty, Vasp, Vezf1, Vps13b, Vps13c, Vps35, Vps35l, Wdr11, Xpo4, Xrcc5, Xrn1, Xrn2, Ythdf3, Ywhae, Zbtb39, Zcchc2, Zfc3h1, Zfp106, Zfp346, Zfp644, Zfp710,
Zfyve26, Zmiz1

Targets supported by qCLASH (3):
Mthfd1, Atp5f1b, Lpcat3
